Transcription factor: RARB (retinoic acid receptor beta)
Species: Homo sapiens
Database: ChEA3 tissue library, innate immunity
Content: genes co-expressed with the factor in samples of this tissue

Co-expressed genes (300):
CFI, RBP1, RFLNA, TF, SFRP4, DACT2, NDNF, CYP26A1, CYP26B1, HOXB5, SYT10, ZNF436, HS6ST1, NR2F1, SLC16A9, OPCML, PRIMA1, HOXB8, LRRC10B, MMP17, FAM167A, GABRQ, MINAR1, TMEM132B, ESPN,
NELL2, ATOH8, GFRA1, AKAP12, FAM181A, PBX1, NELL1, FNDC5, SLC44A5, SOX21, SULF1, METRN, NSG1, RAI14, PIPOX, TAFA5, FBLN5, ARHGAP29, KIAA1958, GBX2, KBTBD11, GLI2, SFRP1, DKK3, SLIT2,
LIMCH1, RHOBTB3, SLC1A2, PIEZO2, LAPTM4B, LRP1B, MSI2, HEG1, AIF1L, MCC, C2orf80, DIRAS2, IL17RD, PLXNA2, LCA5, CACNG3, PRKD1, ARK2C, CPLX3, ALPK2, TRPC4, DCLK1, GPC6, LYPD1, GRIK3,
SPOCK1, KCNK2, PTPRU, PLPPR1, COL2A1, ITGB4, NAV2, SEMA3A, WWTR1, DOK6, TENM4, HSPA12A, PPP2R2C, MXRA5, ACSS3, SMOC2, CHN1, PODXL, COL18A1, CDH11, PSRC1, PDLIM3, B3GALT1, NKAIN4, PCDH18,
SORBS2, TSPAN18, DCLK2, CLSTN2, CHRDL1, DAB2IP, FMN2, SOX3, LRATD1, SLC22A23, GPR39, SRGAP3, GYG2, LTBP3, CNR1, MCHR1, CDH4, PLAT, CADM2, KCNIP1, INHBB, TSPAN11, MYCN, ELFN1, PCDH8,
ADGRL2, WNK2, NINL, ARNT2, FBXL7, ADCYAP1R1, KCTD3, ABCA8, CELSR2, SLC6A1, NDFIP1, SPATA6, KIFAP3, MDK, LRP2, SHROOM3, ERBB4, EXOC6B, CSPG5, PPP2R2B, PCP4, NRCAM, DHRS3, ST6GALNAC3, PARD3,
HEPH, TENM3, MIR1915HG, ANO1, CDH13, ANK2, SPRY1, SPEG, RP11-155G14.5, PREX2, NPY5R, NAP1L1, SEMA6D, LZTS1, MYT1L, NHS, PPP1CB, IGFBP5, ASAP3, TUNAR, SORBS1, PRRC2B, NTRK3, UACA, PLOD2,
ZNF160, ABHD17C, DENND2A, PDE9A, GDF10, WASF3, FLNC, STK32B, LYPD6, NPAS3, RGS8, EGFR, ERC1, STON1, JAM2, GDPD2, THSD7B, CTNNA3, STOX2, OSMR, VWC2L, SEMA5B, SALL2, CPLX2, ISLR2,
CABP7, AFDN, FRRS1L, CECR2, AC011043.1, BRINP3, TJP1, PAX3, CP, GLI3, LTBP1, SYT7, COL1A2, BRINP1, MN1, CETN2, SEMA3E, COL4A5, OLFM1, DENND5B, CXXC4, HFM1, RGMA, CNTNAP3B, ZNF512,
WNT3, GPRC5B, CHD3, SMO, PROKR1, EFNB1, FAM184A, ZIC4, CNN3, EXTL3, PGAP4, FAM149A, MPDZ, CBX1, DISP3, FGF1, TUBB2B, MYH10, COL11A1, RBMS3, SYT1, FAT3, PCSK1N, ZNF395, NLGN4X,
CHPF, SMARCA1, LRATD2, PROS1, ZNF423, TUB, ADCYAP1, CNTN4, CHL1, SULT1C4, SH3BGRL2, VANGL2, ARHGAP21, NAP1L3, VAT1L, TMEM178A, ENO1, ZEB1, AXIN2, CACNG4, COL5A2, ZNF618, SENP2, MRC2, CFAP91,
IRS1, IFT140, IFT81, APC2, DZIP1, TUSC3, RP11-114H7.1, KLF12, USP47, IFT172, ADCY1, SLC18A3, MAGI1, NUCKS1, SCRN3, CRB2, DHX40, AKT3, PARD3B, THBS4, PRICKLE2, PRSS12, ALDH7A1, SEPTIN2, EPHA7
